Tangier disease ORPHA:31150
Homo sapiens, Enrichr library Orphanet Augmented 2021

Set type: genes associated with a disease
Resource: http://www.orphadata.org/

Genes (101):
ENPP2 H6PD SBF2 MAFB HGF VCAN TMEM176B ANPEP FAM20A CSF1R TNS3 SLC8A1 SERPING1 TGFBI RIN2 TMEM176A STAB1 A2M IGFBP7 MRC1 VSIG4 WDFY3 PID1 C1QB BLTP1
CD163 LPP C1S IRAG1 SESTD1 IL1R1 FBXL5 ABCA1 TNS1 COL8A2 DSE COL1A2 LRP1 SPP1 FPR3 ARHGEF10L SHROOM4 DPYD DOCK4 GASK1B RASSF4 ARHGAP24 FNDC3B LAMA2 CCDC149
LYVE1 C1QC SIGLEC1 IRAK3 KIF13A FNIP2 TLR4 SIRPA RAPGEF2 C3 PDGFRA LRRK2 NID1 ANGPTL1 UTRN SOD2 FRY C1QA SLC15A3 MTMR10 TIMP2 BAZ2B FILIP1L TLR2 CTSB
GSN FCHO2 DAB2 HSD11B1 FCGRT CD14 HNMT MYLK SEC16B DNAAF9 CYP27A1 CPEB2 LPAR1 CTSO RGL1 PLXDC2 SPARC THBD FGD4 CPQ BCL6 HIPK3 ATP10D SYNE1 ARHGEF40
OLFML2B
